mRNA export from nucleus in response to heat stress
Homo sapiens, Gene Ontology annotations

The directed movement of mRNA from the nucleus to the cytoplasm during a heat stimulus, a temperature stimulus above the optimal temperature for the organism; in particular, a process that enables an organism withstand exposure to temperatures that would otherwise lethally impair poly(A)+ mRNA-nucleus export.

Identifier: GO:0031990
Synonyms: mRNA export from cell nucleus during heat stress
Parent terms: is a mRNA export from nucleus; is a cellular response to heat; is a response to nitrogen compound
Aspect: biological process
Evidence codes: IBA biological aspect of ancestor; IDA direct assay

Genes annotated directly (2):
- NUP160 (nucleoporin 160): involved in, IBA
- TPR (translocated promoter region, nuclear basket protein): involved in, IDA PMID:17897941
